Pathway: Intracellular Signalling Through Adenosine Receptor A2a and Adenosine
Species: Mus musculus
Database: SMPDB, Enrichment Map gene sets
Identifier: SMP0000320
Note: members projected from human orthologs

Genes (35):
Adora2a, Akt1, Arhgef7, Atf2, Bad, Braf, Chuk, Creb1, Elk1, Gnb1, Gngt1, Hras, Ikbkb, Jun, Map2k2, Map2k6, Map2k7, Map3k1, Map3k4, Mapk1, Mapk11, Mapk8, Nfkb1, Nfkb2, Nfkbia,
Pak1, Pard6a, Pdpk1, Pik3ca, Prkacb, Prkcz, Rap1a, Rapgef2, Rapgef3, Rps6ka1
